# hsa00072 Synthesis and degradation of ketone bodies

Organism: Homo sapiens
Source: miEAA, miRWalk Pathways mature

microRNAs (23):
hsa-let-7b-5p, hsa-miR-1-3p, hsa-miR-100-5p, hsa-miR-106b-5p, hsa-miR-124-3p, hsa-miR-1260b, hsa-miR-1301-3p, hsa-miR-155-5p, hsa-miR-186-5p, hsa-miR-18a-5p, hsa-miR-192-5p, hsa-miR-19b-3p, hsa-miR-21-5p, hsa-miR-23b-3p, hsa-miR-26b-5p, hsa-miR-3176, hsa-miR-335-5p, hsa-miR-346, hsa-miR-375-3p, hsa-miR-766-3p, hsa-miR-769-3p, hsa-miR-92a-3p, hsa-miR-96-5p
